# Peeling skin syndrome type A

Organism: Homo sapiens
Source: Orphanet rare diseases and associated genes

A noninflammatory form of generalized PSS characterized by white scaling and superficial painless peeling of the skin.

Associated genes (3):
- CHST8 (carbohydrate sulfotransferase 8): disease-causing germline mutation(s) (loss of function), PMID:22289416
- FLG2 (filaggrin 2): disease-causing germline mutation(s) (loss of function), PMID:28884927
- SERPINB8 (serpin family B member 8): disease-causing germline mutation(s) (loss of function), PMID:27476651

Identifier: ORPHA:263548
Parent terms: is a Generalized peeling skin syndrome
